Organism: Homo sapiens
Source: Harmonizome dataset COMPARTMENTS Text-mining Protein Localization Evidence Scores
Set type: cellular component
Association: protein-cellular component associations from automated text-mining of biomedical literature
Measurement: association by text-mining

Genes (532):
EMP2, VIM, STAR, ADSS2, HPRT1, IMPDH1, TIMM23, UCP2, SOD2, NT5E, NDUFA1, CS, PNP, UCP1, DECR1, UCP3, TIMM44, ADK, IMPDH2, UQCRFS1, SDHC, APRT, CAT, SDHD, ATIC,
GMPR2, AFG3L2, TIMM22, AMPD3, SDHB, IMMT, PPAT, ADA, NT5C2, TIMM50, OPA1, DNAH8, TIMM17A, PPIF, AMPD1, SURF1, DHODH, SDHA, GMPS, DNAJC19, BAX, GPX1, PAM16, GPX4, MDH2,
MDH1, GPX5, IMPA1, ADSL, MGAM, COQ2, SUMF2, PHB1, CASP3, TIMM10, PYGM, PYGB, PYGL, SPPL2C, GLS, FECH, OGDH, GLS2, IMMP2L, FDX1, SPG7, ACO2, IDH2, NDUFA5, POMC,
SLC25A27, DHFR, INS, ATP5PO, ETFDH, NDUFA13, SCO2, UQCRB, SLC7A11, TSPO, TAFAZZIN, MTCH2, ITPA, PHB2, HSD3B1, PARL, SLC25A31, TIMM8A, PDSS2, TIMM13, MICU1, NNT, BRAP, AMPD2, TKFC,
TFAM, CPT2, FXN, BCS1L, NDUFS4, SLC25A20, TIMM9, AIFM1, COX10, PISD, IPO7, IMMP1L, UQCRC2, COX4I1, SIM1, CRYZ, OMA1, CHCHD3, COX5A, SCO1, IPO13, TTC19, IDH1, LETM1, HCCS,
ABCB10, GPD2, GMPR, DBI, HK1, HSPA4, MFN2, BCL2L1, HIF1A, PRODH, GAPDH, ROMO1, SDHAF1, COX11, NDUFB6, PFKM, GOT2, GOT1, GART, COX17, BDH1, RHBDL1, ATP5IF1, NDUFS7, MFN1,
PPARG, BCL2, YME1L1, UQCRQ, CASP9, SLC25A37, XDH, DDX21, GDA, AQP8, COQ9, NME4, COX6C, COX5B, NDUFS3, NDUFS6, PPOX, SLC25A6, UQCR10, CDSN, SLC25A14, SLC25A23, MPV17, COQ4, SLC25A24,
TOMM20, TOMM40, NDUFA9, RNF123, PRDX5, NDUFS1, ALB, TNF, AK1, PLA2G1B, NDUFV1, TYMS, NDUFS2, MXD3, SLC25A22, CHCHD4, BOLA3, VDAC1, CRAT, COX15, NDUFS8, CYC1, ATP12A, ATP4A, UQCRC1,
DUSP18, SLC25A11, CHDH, MCU, BDH2, COXFA4, GSR, SLC25A25, NQO1, HSPD1, TP53, PLEKHF1, CYP11A1, KCNMA1, NT5C1A, NOS3, APOOL, AHCY, POLG, NDUFA8, PGM2L1, AKT1, NDUFV2, LYRM7, IGF2BP2,
HMOX1, TMEM132D, CD248, PLSCR3, AARS2, COQ3, DNAJC15, COX18, NRF1, SLC25A10, PC, XPNPEP1, ACADVL, PGLS, ANXA5, GFER, SLC8B1, NME3, ATP5PB, TMEM70, DCAF12, COX20, MAOB, ABCB8, SLC25A1,
YARS2, TMEM126A, COQ6, ENDOG, G6PD, SAMM50, CASP8, NOX4, FGF21, NUBPL, TEAD2, PRPS2, DGUOK, RMND1, APOO, TIMM17B, ALPG, ALPP, ALPL, CYP24A1, FCF1, PARP1, GCG, SCCPDH, MRS2,
STARD4, PRPS1, PKLR, CYP2B6, CYP11B2, PKM, RARS2, MT-ATP8, STOML2, COQ7, DCK, TENT4A, SLC25A15, NME2, CBS, OSGEPL1, DCDC1, DNAJC24, NFU1, PUS1, PPARGC1A, COX7A1, DUOX2, TXN, SDHAF2,
CLEC3A, SLC25A43, COX6B2, PLA2G6, CYB5A, LIPE, SLC25A19, FES, PINK1, CLEC2B, SFXN4, MCUR1, NDUFAF6, MIPEP, DNM1L, CLEC10A, COX4I2, FH, ABCC8, BCL2L11, STARD6, USP16, SIRT3, SUOX, ATP4B,
COA6, RDH14, FASTKD3, SLC29A2, HTRA2, PPIG, IDH3B, NDUFAF5, FASTKD1, PURG, MB, IGF2, COX8C, ACOT12, MICOS10, PIP5KL1, DNTT, GSTA4, RBKS, HK2, RTN4IP1, GSTA1, COA5, CREB1, DIABLO,
TMEM65, ISCU, SIRT1, HAX1, CDS1, KNG1, COA7, TRMU, UQCR11, TIMM23B, ATAD3A, MRPS22, CHCHD10, SLC25A13, RBM41, MRPL53, CTPS1, PGS1, TIMMDC1, CALM3, CALM1, CALM2, NDUFA11, PAPSS1, TMEM14C,
STARD3, PGK1, PRKN, CFD, PIP5K1B, MMD, CHCHD6, PYCR1, ELANE, TK2, LETMD1, COX16, SSBP1, NR0B1, NR5A1, PIP5K1A, FOXRED1, ADCK2, NT5C3A, FASTKD2, COQ8B, MRPL47, GSTA3, NDUFAF2, GSTA2,
ABCB6, MIXL1, CD4, CP, COX6A1, VARS1, JUN, DNAJC11, SCP2, NADK2, PPARA, COA3, ACHE, SLC25A3, SLC25A41, CABS1, CKM, F2, MTHFD2L, NDUFAF1, NPTX2, BCHE, NDUFB1, SLC27A1, UQCC3,
DHX9, TXN2, DMRTA1, NMT1, GZMK, ATAD3B, TPMT, KSR1, RGMB, LDHA, CYP2E1, GRM4, CKMT2, AGK, CDS2, DNASE1, GUCY2C, CYP27B1, GTPBP6, KLHL27, NADK, SLC29A1, NPR1, NOS2, SORD,
GNRH1, PTGS2, NDUFB8, DUOX1, AAAS, BCO2, FTH1, TAS1R1, SMUG1, IGLL5, HTT, STC1, ESR1, SLC2A1, PFAS, SLC25A12, HSD3B2, SLC25A47, COX19, GDF5, MTFR1, NDUFS5, OXA1L, RDH13, SERINC2,
NDUFB10, SERINC1, HMOX2, OLFML3, FTL, LRRK2, DNLZ, GCLC, CDKN1A, EDDM3B, LAP3, OTC, SLC25A42, SFXN1, LEP, LONP1, AKR1B1, GRK6, AIFM2, HADH, ACP3, AOX1, NDUFAF3, SLC25A40, YARS1,
ABCB7, KCNJ11, SLC25A21, SLC7A14, ATP11A, GCLM, ADRB3, CAST, GNAT3, SUCLA2, SARDH, TYMP, HM13, MTOR, KCNA5, APP, HSP90AA1, HIBCH, SLC25A30, SLC25A33, BLVRA, PTEN, MIR210, COQ8A, HACD3,
IGLV2-8, UMPS, IGF2BP1, CPOX, OAT, IL6, ADO

Gene list: mitochondrial inner membrane
The inner, i.e. lumen-facing, lipid bilayer of the mitochondrial envelope. It is highly folded to form cristae. (Gene Ontology, GO_0005743)
